Organism: Mus musculus
Source: Mouse Genome Informatics, Mammalian Phenotype annotations of single-gene genotypes

Genes whose perturbation gives this phenotype (1):
- Arhgef10 (Rho guanine nucleotide exchange factor 10): Arhgef10<tm1.1Ssfg>/Arhgef10<tm1.1Ssfg> PMID:29456827

Phenotype: decreased monoamine oxidase activity
reduction in the ability to catalyze the reaction: RCH2NHR' + H2O + O2 = RCHO + R'NH2 + H2O2; oxygen is used to remove an amine group from a monoamine, requiring FAD as an enzymatic cofactor, and produces aldehyde and ammonia
Identifier: MP:0012636
Parent terms: is a abnormal monoamine oxidase activity
